Set: MP_ABNORMAL_CIRCULATING_CREATININE_LEVEL
Species: Mus musculus
Database: MSigDB 2026.2.Mm, Mammalian Phenotype Ontology
Description: anomaly in the blood concentration of this product of creatine catabolism; abnormal levels indicative of renal dysfunction
Exact source: MP:0005328

Members (337):
Mrps35, Csmd1, Gm12610, Morc4, Egfr, Mrps22, Srsf4, Blvrb, Dsg1c, Tmem218, Slc4a5, Arhgdia, Mep1a, Dlgap4, Gpcpd1, Lgmn, Lgr4, Nucks1, Zfp551, Camkmt, Dgkh, Tpgs2, Cxcr4, Spp1, Acbd5,
Usp38, Ppp3ca, Kctd1, Spata3, Snca, Eif2ak2, Hddc2, Lama5, C1galt1, Tmeff2, Igsf9, Nphs2, Magi2, Glis2, Cog2, Col4a4, Inhbb, Prmt1, Mafb, Ren1, Duoxa2, Pawr, Il6ra, Tbr1, Ptgs2,
Orc6, Ift43, Zfp61, Cth, Upk3a, Kdm4b, Myo10, Cstb, Ccr2, Bpgm, Hnf4a, Pik3r2, Gba2, Pik3c2a, Nudcd3, Stard9, Klrc3, Id2, Mr1, Gfus, Agt, Lmnb2, Fyttd1, Slc13a3, Ace,
Plekhh1, Pgam5, Thra, Sh2d5, Mab21l2, Fgl2, Mybpc3, Col4a5, Ucn3, Stk26, Lepr, Cys1, Dnpep, Ndufs1, Gpd1, Ism1, Efr3b, Rspo1, Unc93b1, Smad3, Abcg5, Nt5dc2, Sgms1, Cmtr2, Cldn12,
Pias1, Scand1, Acss2, Arid1b, Ap2a1, Nfe2l2, Trank1, Cdk18, Syk, Aqp11, Cldn2, Bach2, Mrpl39, Tmem127, Myof, Nos2, Hip1, Wdr89, Bdkrb2, Kctd15, Xdh, Wscd2, Rab4b, F10, Exph5,
Bsnd, Tbc1d31, Gpc4, Psip1, Gamt, Vim, Actg2, Ikzf3, Gpr176, Lrba, Casq1, Slc22a8, Pik3cb, Smagp, Ints10, Aqp1, 2610318N02Rik, Klhdc2, Fads6, Hoxa2, Il10, Lce1m, Tulp3, Abcc6, Abcb4,
Large1, Acy3, Serpina3k, Atp8b1, Nek8, Selenbp1, Dctn1, Tnfrsf1b, Rrm2b, St6galnac2, Jarid2, Rnf10, Slc3a1, Ehmt1, Dgke, Fut4, Taco1, Rasal3, Prss53, Tgfb1, Gm5127, Wdr83, Fbxw8, Uox, Il1r1,
Gcnt2, Eomes, Adora1, Unc13c, Fgd3, Ptgis, Gtpbp10, Adamts2, Cd44, Decr2, Zfp367, Tox4, Tead3, Rsad2, Cox14, Wnt1, Nox4, Fam185a, Eppin, Trh, Mpv17, Zfand3, Ccni, Wdsub1, Rragc,
Adcy3, Pkd2l2, Fst, Mapk13, AI467606, Arfip2, Stk24, Srprb, Mocos, Arl5c, Mstn, Cxcr3, Rtn3, Umod, Plpp3, Rev3l, Cxxc4, Itga1, Mtpap, Tfap2b, Cbx6, Mitf, Myoz1, Socs2, Fbln7,
Zfp354a, Gtf2e2, Ulk3, Pdpr, Micos13, Cpd, Mras, Aqp3, Slc34a2, Pttg1, Dusp3, Gorasp1, Rab4a, Serpinb2, Tbc1d22a, Dph6, Zfp692, Irf6, Bmp10, Rgs2, Cd2ap, Vegfa, Spryd3, Slc2a9, Cxcr2,
Gnao1, Adam33, Mocs2, Stk3, Kiss1r, Chchd10, Cit, Try10, Capza2, Ptchd1, Nedd4, Hpse, Slc28a1, Tex2, Dnai3, Clec2h, Zscan10, Pkd1, Angel1, Hmgn1, Ppil1, Ubp1, Gckr, Map3k12, Cd55b,
Clcnkb, Cbx1, Jak1, Alkbh6, Slc47a1, Phykpl, Lrmda, Nphp1, Trap1, Mep1b, Sdc1, Pou3f3, Cyp17a1, Sqstm1, Zfp13, Cacna1f, Nol9, Arl15, 1500009L16Rik, Cspp1, Zfp612, Dbn1, Slc38a10, Parp1, Scube3,
Mtarc1, Atp5f1b, Slc12a1, Abcg8, Slc16a2, Duox2, Usp1, Bcl2, Zfp503, Frey1, Spatc1l, Ndrg4, Magix, Abce1, Dnase1, Adora3, Ar, Lrrc23, Fah, Pdgfc, Lonrf2, Trp53i11, Col4a3, Fsbp, Lsm8,
Apbb1ip, Col18a1, Psg25, Mrps18c, Kng2, Ttc39b, Zfp558, Spred3, Adss2, D7Ertd443e, Trub1, Gpr22
